Phenotype: neural spine
Species: Danio rerio
Database: ZFIN single-gene phenotypes, by affected structure or process
Description: Neural spines are extensions of neural arches dorsal to the neural canal in the median skeletogenous septum. Neural spines are typically unpaired median structures but can be paired in some instances, e.g., in the abdominal region of basal teleosts such as Leptolepis, Elops, Megalops, and Hiodon).
Identifier: ZFA:0001336
Synonyms: neural spines
Parent terms: is a endochondral bone; part of neural arch
Child terms with annotated genes: epural (2)
Aspect: zebrafish anatomy

Genes whose perturbation gives this phenotype (5):
- gdf5 (growth differentiation factor 5): (morphology) gdf5<uu3703/uu3703> (AB) ZDB-PUB-210710-11
- col1a1a (collagen, type I, alpha 1a): (sloped) col1a1a<dc124/+> ZDB-PUB-170508-2
- col27a1a (collagen, type XXVII, alpha 1a): (decreased amount) WT + MO1-col27a1a + MO2-col27a1a ZDB-PUB-100105-32
- chd7 (chromodomain helicase DNA binding protein 7): (decreased size) AB + MO1-chd7 ZDB-PUB-120301-9
- nkx3-2 (NK3 homeobox 2): (ossified) nkx3-2<ua5011/ua5011> ZDB-PUB-210120-15; (decreased length) nkx3-2<ua5011/ua5011> ZDB-PUB-210120-15

Further genes annotated to more specific terms (1):
trpm7
